Gene list: MP_ABNORMAL_VENTRAL_COAT_PIGMENTATION
Species: Mus musculus
Database: MSigDB 2026.2.Mm, Mammalian Phenotype Ontology
Description: irregular or unusual pigmentation of ventrum hair in relation to control animals
Exact source: MP:0008237

Members (6):
a, Kit, Kitl, Pax3, Tbx19, Usf2
